Compound: gossypol
Species: Homo sapiens
Database: DSigDB
Evidence: PubChem bioassay activity

Targets (48):
- ABCB1 (ATP binding cassette subfamily B member 1)
- AR (androgen receptor): Potency 26.6032 uM
- ARSA (arylsulfatase A): Potency 19.0115 uM
- ATAD5 (ATPase family AAA domain containing 5): Potency 8.1961 uM
- ATXN2 (ataxin 2): Potency 7.0795 uM; Potency 10.0 uM
- BAZ2B (bromodomain adjacent to zinc finger domain 2B): Potency 15.8489 uM
- BLM (BLM RecQ like helicase): Potency 17.7828 uM; Potency 28.1838 uM; Potency 31.6228 uM; Potency 35.4813 uM
- CASP1 (caspase 1): Potency 25.1189 uM
- CBX1 (chromobox 1): Potency 10.0 uM
- CYP19A1 (cytochrome P450 family 19 subfamily A member 1): Potency 21.1317 uM
- CYP1A2 (cytochrome P450 family 1 subfamily A member 2)
- CYP3A4 (cytochrome P450 family 3 subfamily A member 4): Potency 31.6228 uM
- DRD1 (dopamine receptor D1): Potency 22.3872 uM
- EHMT2 (euchromatic histone lysine methyltransferase 2): Potency 9.4662 uM; Potency 35.4813 uM
- EIF4G1 (eukaryotic translation initiation factor 4 gamma 1)
- ESR1 (estrogen receptor 1): IC50 2.55134 uM; Ratio Potency (uM) 6.74001 uM; Potency 9.5205 uM
- ESR2 (estrogen receptor 2)
- FEN1 (flap structure-specific endonuclease 1): Potency 2.5119 uM; Potency 11.9173 uM
- GAA (alpha glucosidase): Potency 8.9125 uM
- GALK1 (galactokinase 1): Potency 23.6906 uM
- HPGD (15-hydroxyprostaglandin dehydrogenase): Potency 8.9125 uM; Potency 12.5893 uM; Potency 14.1254 uM; Potency 35.4813 uM
- KAT2A (lysine acetyltransferase 2A): Potency 7.9433 uM; Potency 10.0 uM; Potency 19.9526 uM
- MAP4K2 (mitogen-activated protein kinase kinase kinase kinase 2)
- MAPK1 (mitogen-activated protein kinase 1): Potency 25.1189 uM
- MAPT (microtubule associated protein tau): Potency 19.9526 uM; Potency 22.3872 uM; Potency 25.1189 uM; Potency 28.1838 uM
- MCL1 (MCL1 apoptosis regulator, BCL2 family member): Absolute IC50 0.86 uM; IC50 1.5231 uM
- MPHOSPH8 (M-phase phosphoprotein 8): Potency 15.003 uM
- MTOR (mechanistic target of rapamycin kinase): Potency 2.6122 uM; Potency 14.6892 uM
- PIN1 (peptidylprolyl cis/trans isomerase, NIMA-interacting 1): Potency 1.6944 uM; Potency 9.5283 uM
- POLB (DNA polymerase beta): Potency 0.5623 uM
- POLI (DNA polymerase iota): Potency 2.5119 uM
- POLK (DNA polymerase kappa): Potency 1.2589 uM; Potency 1.9953 uM; Potency 2.8184 uM; Potency 10.6213 uM
- PPARD (peroxisome proliferator activated receptor delta): Potency 18.8322 uM
- PTGER2 (prostaglandin E receptor 2)
- RGS4 (regulator of G protein signaling 4): Potency 4.2244 uM
- S1PR4 (sphingosine-1-phosphate receptor 4)
- SLC12A5 (solute carrier family 12 member 5)
- SMAD3 (SMAD family member 3): Potency 1.122 uM
- STK33 (serine/threonine kinase 33)
- TDP1 (tyrosyl-DNA phosphodiesterase 1): Potency 0.5623 uM; Potency 0.7943 uM; Potency 5.8048 uM; Potency 6.6838 uM
- THRB (thyroid hormone receptor beta): Potency 17.7828 uM; Potency 25.1189 uM; Potency 31.6228 uM; Potency 35.4813 uM
- TP53 (tumor protein p53): Potency 19.9526 uM
- TSHR (thyroid stimulating hormone receptor)
- USP1 (ubiquitin specific peptidase 1): Potency 10.0 uM; Potency 22.3872 uM; Potency 31.6228 uM
- USP2 (ubiquitin specific peptidase 2): Potency 5.2119 uM
- VCP (valosin containing protein)
- VDR (vitamin D receptor): Potency 6.3096 uM; Potency 8.9125 uM; Potency 11.2202 uM
- YES1 (YES proto-oncogene 1, Src family tyrosine kinase): Potency 30.7475 uM
